histone arginine N-methyltransferase activity (GO:0008469)
Mus musculus, miEAA, GO Annotations indirect mature

microRNAs (7):
- mmu-miR-15a-5p
- mmu-miR-1b-5p
- mmu-miR-329-3p
- mmu-miR-362-3p
- mmu-miR-425-5p
- mmu-miR-760-5p
- mmu-miR-9-5p
